oviduct epithelium development
Homo sapiens, Gene Ontology annotations

The progression of the oviduct epithelium over time from its initial formation to the mature structure. An oviduct is a tube through which an ova passes from the ovary to the uterus, or from the ovary to the outside of the organism. The oviduct epithelium is the specialized epithelium that lines the oviduct.

Identifier: GO:0035846
Parent terms: is a developmental process involved in reproduction; is a epithelium development; part of oviduct development
Child terms with annotated genes: uterine epithelium development (1)
Aspect: biological process
Evidence codes: IEA electronic annotation; ISS sequence or structural similarity

Genes annotated directly (1):
- LHX1 (LIM homeobox 1): involved in, ISS; IEA
